GO term: pyruvate import into mitochondria
Species: Schizosaccharomyces pombe
Database: Gene Ontology annotations
Description: The process in which pyruvate is transported from the cytosol into the mitochondrial matrix.
Identifier: GO:0006850
Parent terms: is a import into the mitochondrion; is a pyruvate transmembrane transport
Aspect: biological process
Evidence codes: IBA biological aspect of ancestor; IEA electronic annotation

Genes annotated directly (2):
- mpc1 (protein mpc1): involved in, IEA; IBA
- mpc2 (pyruvate transmembrane transporter Mpc2): involved in, IEA; IBA
